cellular response to nitrogen starvation
Mus musculus, Gene Ontology annotations

Any process that results in a change in state or activity of a cell (in terms of movement, secretion, enzyme production, gene expression, etc.) as a result of deprivation of nitrogen.

Identifier: GO:0006995
Parent terms: is a cellular response to starvation; is a cellular response to nitrogen levels
Aspect: biological process
Evidence codes: IBA biological aspect of ancestor

Genes annotated directly: involved in, IBA (9):
- Atg5 (autophagy related 5)
- Atg7 (autophagy related 7)
- Becn1 (beclin 1, autophagy related)
- Becn2 (beclin 2)
- Gabarap (gamma-aminobutyric acid receptor associated protein)
- Gabarapl1 (GABA type A receptor associated protein like 1)
- Gabarapl2 (GABA type A receptor associated protein like 2)
- Map1lc3a (microtubule-associated protein 1 light chain 3 alpha)
- Map1lc3b (microtubule-associated protein 1 light chain 3 beta)
